microRNA set: GUCUGUA
Species: Gallus gallus
Database: miEAA, miRBase Seed family mature

microRNAs (1):
- gga-miR-6574-3p
